Organism: Homo sapiens
Source: ChEA3 tissue library, retina
Content: genes co-expressed with the factor in samples of this tissue

Co-expressed genes (300):
KCNH8, GXYLT1P4, AP000866.1, GRID2, DAB1, ZBTB49, NYAP2, GALNTL6, ITIH4, RP11-167N4.5, DPY19L1P2, FAM86B1, RP11-54P19.1, ZKSCAN5, MFAP3, SPMIP2, RPSAP72, RP1-27O5.3, AC016909.2, MINAR2, RP5-828K20.1, AGAP12P, RAD52, PLGLB1, SLC6A19,
JADE1, PARP11, RP11-613H2.1, RP11-43F13.1, ASB14, FOLH1, RP11-23J9.7, ZFP82, TTBK1, PBLD, RP11-365F18.3, MTCO1P42, GYPB, ZC3H10, TYW2, RP11-358D17.1, CTD-2012J19.1, GRM2, ANO3, OR51I2, RP11-382D8.3, TRIM26BP, RP11-787P24.4, GABRA2, SSUH2,
NUDT10, OR1F12P, IL12B, GLYATL2, MYO5BP2, AACSP1, TSBP1, POLHP1, LRRC9, PMCHL1, RP11-17E4.1, MAML3, SELENOV, OGG1, RP11-668G10.2, C6orf163, AC093826.1, CHRND, OR2L13, IRAK1BP1, BMS1P1, CNPY1, OR7E59P, MDS2, LIPT1,
PHACTR2P1, VN1R2, SCB-64M4.1, CACYBPP1, RP11-777B9.1, GPR139, RP1-92C4.1, DNAJA1P4, TEX56P, XRCC6P4, TMPRSS11GP, RP1-228P16.7, AL133244.1, CDHR2, ACOT12, TCP11X1, RAD51AP1P1, CD247, ZMAT4, ADAMTS8, AC092159.1, ITIH2, FAM90A17, LRRC10, AC002543.2,
ABCG5, HBG1, PTPN20CP, RPEP3, DMC1, RP5-964H19.2, RP11-722G7.1, TBX21, RP11-211N8.6, FTH1P25, SNAI1P1, AKAP3, RP11-224O19.5, COX5BP3, SSX13P, GPR156, RP11-728K20.1, IFNNP, RP11-331G2.6, RP11-339B9.1, RP11-831F12.3, MYOM2, B3GALT1, CELA2A, TRPV5,
ZNF681, CDCA4P4, C4orf50, CLEC1B, RP11-114G11.3, GRIP2, GSTM5, TRMO, RP4-816N1.8, HMGB3P14, RP5-1097F14.1, RP11-666A1.7, A1CF, CTD-2272G21.1, RP11-119H12.3, SYT14, GJA10, RP11-544A12.5, SETP11, EIF4A2P2, RP11-566K19.5, GDF7, SLIRP-OT1, OR2L3, XAGE2,
SLC35F3, AC018512.1, RP11-1109M24.7, C1orf146, RPL23AP23, ZNF346, AC007238.1, SATL1, FCRL6, HMGN2P34, ODCP, AKR1C6P, RESP18, ALG1L8P, APIP, CTD-2049O17.1, TUBGCP5, SLC7A9, RP11-114H24.2, CCR6, OR5AK4P, C8orf74, RP4-673D20.3, NEPNP, MMP20,
ATP8A2P3, ACTR3B, DHRS12, RP11-667M19.5, PCNPP2, GRM4, RP5-1092L12.2, LY6G6C, RP11-345E19.2, RP11-168P6.2, DHRS4L1, SNRPGP12, RP3-388N15.2, OVCH1, HARBI1, Z98941.1, CTD-2353N24.1, PCMTD1P1, SP7, IGHVII-20-3, CMB9-14B22.1, OR7E47P, SEPTIN12, ASTL, ELOCP33,
AC108868.3, OR2B6, SOFU1, CLEC4C, RP11-12A20.6, CROCCP2, MTND4P26, KNCN, RP13-157F18.2, RP11-241F15.3, CTB-152G17.4, SDAD1P4, API5P2, RP11-817O13.1, MAP2K4P1, MTND4LP22, TEKT3, RP11-386M24.1, RP11-172C16.4, DNAAF6, RNGTTP1, AC019097.7, DNAJA1P6, LDHBP3, ABC14-864958H18.2,
RP11-1J11.1, HSPE1P14, RP11-397G17.1, RP11-343B22.2, FSHB, RP11-554L12.3, LDHBP1, PTGES3P4, SSX4, SSX4B, S100Z, RP11-490D19.8, RPSAP34, CCDC27, POLR3GP2, HSPE1P10, CALHM1, C3orf86P, FAM27E3, NPM1P11, VIL1, RP3-393B19.1, NPIPB6, AL662852.1, AL929561.1,
BX248413.1, CR388407.1, CR547123.1, CR933783.1, CYP4F62P, RPL26P31, RP11-169K19.1, HDGFL1, CLEC6A, OR6X1, RP11-613F22.7, HMGB3P17, RP11-10L12.1, C19orf84, VN2R17P, RP11-477J21.2, PRKACG, TRIM51BP, HNRNPA1P71, RP11-108B14.4, ARL2BPP6, BNIP3P41, IGKV1OR2-2, MYO5BP1, AC008850.3,
ARL2BPP7, RP3-455H14.1, TREM2, MAPRE1P3, CTC-280C13.1, RP11-293B7.1, RIOK3P1, IQCH, RP11-32B5.2, MTND3P5, GPR68, SYF2P1, TSKS, MTND6P12, OR2Q1P, CTD-2561J22.1, GPBAR1, TAAR9, OR7E46P, HSPE1P16, CTSLP4, LRRC53, RP11-101K23.1, VN1R7P, RP11-152F13.10

Transcription factor: ZNF501 (zinc finger protein 501)
